THEMIS+ LINC00343+ Layer 6 Glutamatergic Neuron CL0000679
Homo sapiens, Enrichr library Azimuth Cell Types 2021

Set type: marker genes of a cell type
Resource: https://azimuth.hubmapconsortium.org/

Genes (10):
LINC00343 GULP1 DCHS2 THEMIS SEMA3A ROBO1 ADAMTS3 SEC24D ANKRD30B TRPM3
